Organism: Caenorhabditis elegans
Source: WormEnrichr library GO Biological Process 2018
Set type: genes annotated to a Gene Ontology biological process

Genes (9):
sul-1 hse-5 rib-1 hst-3.2 hst-3.1 hst-2 sqv-3 rib-2 hst-6

Gene list: heparan sulfate proteoglycan metabolic process (GO:0030201)
